Gene set: fucose metabolic process
Species: Homo sapiens
Database: Harmonizome dataset GO Biological Process Annotations
Description: The chemical reactions and pathways involving fucose, or 6-deoxygalactose, which has two enantiomers, D-fucose and L-fucose. (Gene Ontology, GO_0006004)
Link: http://amigo.geneontology.org/amigo/term/GO:0006004
Set type: biological process
Association: gene-biological process associations from curated gene annotations
Measurement: association by literature curation

Genes (16):
- B3GLCT (beta 3-glucosyltransferase)
- FPGT (fucose-1-phosphate guanylyltransferase)
- FUCA1 (alpha-L-fucosidase 1)
- FUCA2 (alpha-L-fucosidase 2)
- FUOM (fucose mutarotase)
- FUT1 (fucosyltransferase 1 (H blood group))
- FUT2 (fucosyltransferase 2 (H blood group))
- FUT4 (fucosyltransferase 4)
- FUT5 (fucosyltransferase 5)
- FUT6 (fucosyltransferase 6)
- FUT7 (fucosyltransferase 7)
- FUT8 (fucosyltransferase 8)
- FUT9 (fucosyltransferase 9)
- POFUT1 (protein O-fucosyltransferase 1)
- POFUT2 (protein O-fucosyltransferase 2)
- POFUT3 (protein O-fucosyltransferase 3)
